# peeling skin syndrome 4

Organism: Xenopus tropicalis
Source: Alliance of Genome Resources disease annotations
Evidence codes: IEA electronic annotation

A peeling skin syndrome that has material basis in homozygous mutation in the CSTA gene on chromosome 3q21.1.

Associated genes (2):
- csta (cystatin A gene 1): implicated via orthology, IEA based on CSTA (Hsa)
- csta.2 (cystatin A gene 2): implicated via orthology, IEA based on CSTA (Hsa)

Identifier: DOID:0070523
Synonyms: CSTA-RELATED CONDITION; exfoliative ichthyosis, autosomal recessive, IBS-like; exfoliative ichthyosis, autosomal recessive, ichthyosis bullosa of Siemens-like; ichthyosis bullosa of Siemens-like; PSS4
Parent terms: is a peeling skin syndrome
